sensory system development
Homo sapiens, miEAA, miRPathDB GO Biological process mature

microRNAs (40):
hsa-miR-29a-3p, hsa-miR-223-3p, hsa-miR-196b-5p, hsa-miR-218-5p, hsa-miR-1181, hsa-miR-21-5p, hsa-miR-29c-3p, hsa-miR-125a-5p, hsa-miR-34c-5p, hsa-miR-429, hsa-miR-34b-5p, hsa-miR-199a-5p, hsa-miR-145-5p, hsa-miR-29b-1-5p, hsa-miR-200a-3p, hsa-miR-138-5p, hsa-miR-148a-3p, hsa-miR-101-3p, hsa-miR-22-3p, hsa-miR-1-3p, hsa-miR-140-5p, hsa-miR-33b-5p, hsa-miR-98-3p, hsa-miR-141-3p, hsa-miR-27a-3p,
hsa-miR-574-3p, hsa-miR-29b-3p, hsa-miR-96-5p, hsa-miR-495-3p, hsa-miR-126-3p, hsa-miR-449a, hsa-miR-200b-3p, hsa-miR-422a, hsa-miR-205-5p, hsa-miR-9-5p, hsa-miR-200c-3p, hsa-miR-34a-5p, hsa-miR-1471, hsa-miR-206, hsa-miR-181a-5p
